Gene list: SUPT4H1
Species: Homo sapiens
Database: Harmonizome dataset MSigDB Cancer Gene Co-expression Modules
Description: suppressor of Ty 4 homolog 1 (S. cerevisiae). This gene encodes the small subunit of DRB (5,6-dichloro-1-beta-d-ribofuranosylbenzimidazole) sensitivity-inducing factor (DSIF) complex, which regulates mRNA processing and transcription elongation by RNA polymerase II. The encoded protein is localized to the nucleus and interacts with the large subunit (SUPT5H) to form the DSIF complex. Related pseudogenes have been identified on chromosomes 2 and 12. Alternatively spliced transcript variants have been found for this gene. [provided by RefSeq, Nov 2012] (NCBI Entrez Gene Database, 6827)
Link: http://www.broadinstitute.org/gsea/msigdb/cards/GCM_SUPT4H1
Set type: co-expressed gene
Association: gene-gene associations by co-expression of genes across collections of microarray samples
Measurement: gene expression by microarray or RNA-seq

Genes (58):
SLC30A3 KRT35 ZNF8 SDHC APOC3 MICB CENPI GH2 DRG2 CHIC1 GRM4 FUT2 MADD RFX5 POLR1HASP VAV1 LYST TMEM106A FEV NCAPD3 TIMM17A RING1 FANCC AANAT CSTF3
AAMP NRF1 SLC16A1 BNIP1 MPP2 SP2 HMGA2 DPF2 SMARCD1 VPS72 CDH5 SUPT4H1 TAF1 PTPRU SLC2A4 COL14A1 DDX18 NDUFA1 AVPR1B DGCR6 BCAT2 ODF1 RABGGTA ADCYAP1 FCGR2A
FCGR2B CCR9 MAPK3 TLK2 NGFR MVK TRIP13 PDE6B
